commissural pretectal domain
Mus musculus (genes given as human orthologs), Harmonizome dataset Allen Brain Atlas Adult Mouse Brain Tissue Gene Expression Profiles

Set type: tissue
Association: gene-tissue associations by differential expression of gene across tissues
Measurement: gene expression by in situ hybridization

High expression (184):
FCRL1 FFAR3 PSD4 DSG4 SPDEF SREK1 ZNF726 NXT2 ST18 ADRA2B BTN2A2 RFX6 PAX3 BCL10 ELP1 RANBP6 PHIP BBS10 HTR4 TNF SPO11 CDC23 ZFTA CXCL6 AGXT2
DDX41 PDE6C UBQLNL FXYD3 MIB2 TBC1D22A SLCO4C1 TST ZNF566 SYS1 TTC4 NSUN7 ZNF226 OR2B11 FBXO25 RASL10A RWDD3 USH2A MBD3 CHORDC1 LYST DIP2C NSF RLN1 ADGB
PDS5A DSP SERPINI2 PPIE KIAA0232 SLC25A42 PCGF5 NUDT13 SUCLG2 OR6N1 CRLF1 CRY1 CYP7B1 ST3GAL6 COLEC10 DDX4 ZNF467 TTC16 KLF13 SMARCA5 KRTDAP TDO2 DCPS CFAP141 KRT81
RNF141 VWA3B IFT43 TRIM55 SF3A3 TRPC6 REG1B KRT5 DNAAF19 C2orf81 NDUFS3 TMPRSS3 NFKB2 CA3 OR1J1 PLCB2 SP1 ZBTB10 CLP1 STK32B RPL27 ZNF496 LRP6 KCNJ11 BPTF
BTBD16 MCM6 SHE SLC4A7 NAGLU ZFPM2 HOATZ CTSA DCAF13 SPACA9 ANKRD44 ABCC4 RPL17 VAMP4 MIA MARK2 ZBBX CARMIL1 LSG1 ZNF175 TRIT1 IL10 WDR26 TTPA CHRNA3
UBQLN2 GPBP1 CDH24 IFT122 CXXC1 RASSF1 MAU2 LRRTM4 GTSF1 LCT SHPRH SLC25A34 SIN3B VPS45 SPIN4 UGDH C4orf46 CLVS2 CERS6 MFSD1 PITX1 RSL1D1 MARCHF11 GLIS3 ZNF205
MYO1H SPP2 RXRG EPHA7 PRDM5 IFT20 VCF1 TNFAIP6 ZNF606 RELCH AJUBA SAFB2 GMNC WIPF2 NPR2 CCDC169-SOHLH2 FSIP1 OPLAH GSTCD ARSJ BZW1 PPP1R11 NLRC5 PLCG1 WIPI1
PCGF6 LAPTM5 PKIB PDCD1LG2 RNASE11 ANXA10 CFAP96 HP ANG

Low expression (148):
SLC45A2, ZCCHC4, GCNT1, PKP3, SMYD1, CNTD1, TNFRSF8, TIMD4, ZRANB3, NRAS, TLR8, NIPSNAP3A, ALPK2, SERPINA5, ALKBH1, CEP152, EHF, FGF6, FOXA3, BRPF3, CPXCR1, POF1B, ANTXRL, ZNF446, OR11L1,
MZF1, UNC119B, FKBP11, CCDC54, NUAK1, ADM, CREB3L3, TRMT10A, TMEM117, WNT3, IPMK, GSDMA, CENPH, CD22, ART3, LEO1, DNAJC16, TLR1, CRLS1, ARHGAP25, OTOL1, NCAPG, MEPE, CEP70, F9,
TRIM27, TSSK3, MCRS1, ARFIP1, MED22, EPS8L3, MEI1, RFTN2, NOG, ZNF503, BPIFA2, IL7, MSGN1, HSCB, GOLGA4, EXOSC6, APLF, CDCA7, CDCA2, TSSC4, RGSL1, RAB2B, DEPP1, DIO3, PRDX4,
MMP3, NXPE4, OR13G1, ZNF208, MS4A6A, CLIC5, GASK1A, ITIH1, DUSP2, KCNV1, SDCBP2, PLBD1, TXN, WDPCP, LCK, POLR1F, HYAL3, FGF19, JMJD4, CRP, CYTIP, EPB42, APCS, GNPNAT1, SRPX,
TMEM101, CTLA4, PROCR, GBA1, ZIC4, GRIN3B, JAML, GAB2, L3HYPDH, NDP, PGR, NME8, NSMCE1, NUF2, UBA7, PAFAH2, IL17F, HOXA6, IL36B, ALDH1L2, TMC2, SP8, ASB4, CHRM4, CXCL16,
OTOR, GNA14, RBM44, BCORL1, ACACB, CREB3L2, GCK, ANGPT1, TFEC, LRRC14, ADH7, FAM76B, NIBAN1, PCDHB14, AOC3, C5orf63, NIPBL, HARS1, YAP1, MUC13, PEX5, EPX, MNX1
